Organism: Homo sapiens
Source: Alliance of Genome Resources disease annotations
Evidence codes: IAGP association of genotype and phenotype

Associated genes (1):
- MTAP (methylthioadenosine phosphorylase): implicated, IAGP

Disease: diaphyseal medullary stenosis with malignant fibrous histiocytoma
An osteochondrodysplasia that is characterized by pathologic fractures due to abnormal cortical growth and diaphyseal medullary stenosis and that has material basis in heterozygous mutation in the MTAP gene on chromosome 9p21.
Identifier: DOID:0080664
Synonyms: BDMF; bone dysplasia-medullary fibrosarcoma syndrome; bone dysplasia with malignant fibrous histiocytoma; bone dysplasia with medullary fibrosarcoma; diaphyseal medullary stenosis-bone malignancy syndrome; diaphyseal medullary stenosis-malignant fibrous histiocytoma syndrome
Parent terms: is a autosomal dominant disease; is a limb-girdle muscular dystrophy; is a osteochondrodysplasia; is a fibrous histiocytoma; is a Hereditary Neoplastic Syndromes
